MDN1
Homo sapiens, Harmonizome dataset Pathway Commons Protein-Protein Interactions

MDN1, midasin homolog (yeast).  (NCBI Entrez Gene Database, 23195)

Link: http://www.ncbi.nlm.nih.gov/gene/23195
Set type: interacting protein
Association: protein-protein associations from low-throughput or high-throughput protein-protein interaction data
Measurement: association by data aggregation

Genes (1595):
SHROOM3, AP2A1, MYL12B, RTRAF, AGPS, LUC7L2, ATP2A3, FKBP4, NDUFA10, RBMX, EEF1D, MYO18A, POLR2C, PIKFYVE, NDUFA9, CORO1B, RNF32-DT, CDK3, EIF3H, DEPDC7, RPL27, MAGEE2, BCL7C, TFAM, CAMK2D,
CTSD, EHD4, PPL, TOP2A, MAPK1, NDUFS2, OSBPL8, ERCC6L, BDH1, DHRS7B, ABCD3, AP3B1, NDC80, PDLIM7, KRT18, SMARCB1, CSNK2A1, SRSF11, MCM7, DOCK2, ACTR1A, HBZ, MED25, HSPA1B, PSMD4,
PRPF6, HNRNPAB, TUBGCP2, MLH1, KRT10, CCAR1, MTX1, RPS2, TBKBP1, DDX46, EEF1A1, ATAD2, CCT7, KRT80, ASAH1, TUFM, NUP155, GSN, LIMA1, VCL, CSK, RNH1, SCYL2, GCFC2, TARS1,
RPL24, PAXIP1, DDX19A, RFC3, VDAC1, CSTF1, NR2F2, CEBPZ, LRRC1, CLINT1, SRP72, DNM1L, KRT14, SF3A3, TPM3, TOMM34, IGF2BP1, CAPG, BAZ1A, HSP90AA1, PPP6R1, RSL1D1, PIK3R2, SERBP1, ARFIP1,
TUBA1B, PES1, PSMA2, RPN1, DDX41, FAF2, LONP1, PRKACA, OXSR1, EXOC2, IMMT, XPO1, CLCC1, TMX1, ELF2, RPS26, ILK, IDS, PIN1, SNRNP40, RPA1, INTS8, PRKCD, RBM14, SMC3,
PSMB5, GRB2, AUP1, UNC45A, GLRX3, PSMD9, IKBKE, CCT6A, PRKAR2A, VTA1, RPS13, HNRNPH3, MED14, PHF5A, TUBG1, ATM, H2AC1, CHMP4B, EIF5, MLEC, NCOR1, CNN2, CCT3, NAA15, RAD18,
GTF3C1, ORC3, HSPA12A, DHCR7, GART, SF1, TUBB3, ACTC1, RIF1, IQGAP1, DCTN2, ATP6V1B2, SLC7A5, HBG2, RPS6KA1, PRPF19, RPL26, NAA38, AP2M1, ZW10, TUBGCP4, AURKB, PHB2, ERCC1, EWSR1,
SF3B3, DDX18, HELLS, NFIC, GNAS, SNX12, BRD2, PGRMC2, SCFD1, PI4KA, TRIM21, EXOSC6, FAM120A, RPS15, TUBA3E, ITSN2, IPO8, PABPN1, MACROH2A1, ACLY, GNA14, XPO5, SUPV3L1, YY1, SUB1,
OBI1, GTF2B, SPAG5, MPP2, FLNA, PRKCSH, USP10, SFPQ, RANBP1, LRRC40, TTK, UBA5, LRRC59, ELP1, NOP58, PHIP, DKC1, AKAP8L, NIBAN2, H2BC13, KRT4, USP48, CAPNS1, DNAJA3, NUP210,
CDC73, PPM1D, MAPK8, HMGB1, MLF2, RAD21, ARF5, MAD1L1, TP53BP1, FARSB, SETX, PRMT1, GDI2, PPIH, RPS15A, CAP1, CAMK1D, CLIC5, LYPLA2, PPFIA1, ARF6, SLC25A1, CNBP, G3BP2, TNK1,
G3BP1, SYMPK, GNPAT, PRPF8, KIF21A, RCOR2, TRMT1L, TMEM161A, DYNC1I2, PTBP2, INTS13, CLNS1A, KRT19, NF1, RPS4X, STK10, DNAJB2, YWHAH, MRPS34, ACSL3, FBXO22, STT3A, UBE2Q1, ARHGEF2, RBM17,
BCAP31, AZI2, SSUH2, CCT2, FLOT1, TUBB1, MED29, HNRNPD, TARDBP, PLK1, PSMA5, TIA1, HEATR1, PRRC2C, EIF4G1, DHX16, RPL19, SUGT1, EIF4A2, NDUFA5, COPB1, DHRS7, SRSF1, KIF4A, PPID,
NUMA1, MED4, SMCHD1, ARGLU1, CDK12, MAP2K3, PMVK, SNRNP70, GSDME, TMED2, KPNB1, EIF3D, IPO5, ERLIN2, H2BC12L, HSD17B4, HTATSF1, PPIA, SF3B2, H2BC11, EIF4H, DDX23, DYNC1LI2, NCLN, BTAF1,
ANLN, GSK3B, PRKAA2, STX4, LMBR1, GNB3, MED12L, PFKM, HUWE1, LMAN2, PKN1, RFX1, PSMC5, ZNF326, CBX3, RPS6KB2, POLR3D, KDM1A, STIP1, RPS9, TRIP12, NOTCH1, CHD4, PDAP1, PAXBP1,
GTF3C5, MED13L, STOM, B3GNT1, CORO1C, CASP4, ACSM3, EIF2D, MORF4L1, POLR2B, PRKAA1, AAK1, PIK3R4, PTGES2, EZR, RAB5C, YWHAB, YWHAZ, CSNK2B, NUF2, LRPPRC, PRKAB1, MEMO1, NECAP2, SPTLC2,
NFKB2, FERMT1, MED12, HLA-C, FYTTD1, UCK2, SURF4, TTF2, TTI1, ARID1A, CPNE3, RPS12, SACM1L, FUS, SIPA1, EPS8L2, ENO1, ATXN2L, SEC31B, ITGB1, KIF2C, TLN1, SYK, EEF1B2, PTOV1,
NHP2, RCC1, NELFCD, FLNB, PDHB, TNK2, DOCK5, AP2B1, ACTN4, RDH13, SMARCAD1, SEPTIN2, RAB11A, SRPK1, HAX1, PABPC1, NUDC, POLR1A, ACACA, RBM22, PKP3, TUBB4B, ATAD3B, AGFG1, RAE1,
VPS51, RB1, ANKHD1, MATR3, IGF2BP2, PPP1CC, DNAJB12, PBRM1, BLM, DBN1, CAND1, GP1BB, EEF1E1, GAK, TUBA4A, PSMA7, EFTUD2, RPL17, GDPD1, RPLP2, MED20, PDCD6IP, IGF2BP3, MYL4, SND1,
VRK1, RAN, BRIX1, WDR74, RPL36, RING1, NLRX1, DOCK1, KPNA1, GOLGA2, EIF3I, UBE2M, PCNT, MAP1B, ECPAS, UCHL5, BAG2, SNAP23, MAP2K2, CPSF1, FDFT1, DDX19B, POLR2E, GTF2I, COPG1,
ZC3HC1, ZFR, SNRPD2, PSTPIP2, RUVBL1, SNX3, SCAMP3, ERLIN1, SRSF4, SMARCC1, UBE2N, CYB5R3, STAT3, KTI12, MBNL1, NOP56, PRDX1, AIFM1, PKM, CLP1, KRT6A, TMPO, SEC31A, ENAH, ITGAV,
IPO7, NTPCR, CDK19, HNRNPR, CFL1, SMARCA4, LDLRAP1, SNRNP200, HACD3, RNF130, NAPG, SSRP1, PCF11, KRT8, S100A9, RAB4A, DDX5, NIPBL, CYP51A1, RPL10, VDAC2, U2AF1, PSMD1, ILF2, POLR3E,
RPS19, PICALM, UBE3C, CACYBP, ESYT2, PELO, DPM1, PNN, EIF2S2, DNM2, HMGA1, DLD, RAD50, CHCHD3, RPL27A, YBX1, ARF4, ITPK1, ACSL1, CTNNA1, VIM, DNAJB6, NUCLEOLIN, SF3A2, SLC25A3,
RBM39, RACGAP1, NCOR2, PTGES3, FERMT3, TEX10, CWC15, NCAPD2, RPS8, ACOX1, TANK, NUP37, SF3A1, EIF3A, SNRPB2, BUB3, SSB, TNIK, MSH2, WDR18, KIF27, EHD1, ITGA4, H3C2, SRP54,
POLE, EMD, RPS20, PA2G4, ABCF3, DHX8, NUP214, HNRNPA3, KMT2D, SNRPB, RPL5, HSD17B10, DDX6, GPAT4, PYCR1, LRWD1, MED17, RARS1, KARS1, DDR1, SUMO1, TFG, CAD, TAGLN2, TRAP1,
SF3B1, CLPTM1, THOC1, SEC22B, LDHB, SRP68, MAP7, STXBP3, CDK1, RBM15, HDAC11, ARL2, ALDH1B1, NUP133, CHD3, SIK3, HIRA, ETV5, NOP2, SIRT7, COMT, SFI1, EIF3G, PPP6C, QKI,
MYH9, ARAP1, EXOC7, MARS1, RBM3, EXOC1, PSMD13, ADNP, PAK4, VAMP8, ACSL4, SNRPD1, NSDHL, LYPLA1, ATP5PB, KIFBP, CALU, CCT8, FLNC, LENG9, AP2A2, WDR5, SLC2A1, NDUFS3, SET,
NR2F6, ALDOA, LETM1, EPS15L1, DMAP1, RAC2, AGO1, POLR2A, PWP1, FN1, RPS27, EXOC4, KRT1, S100A7, RPL28, RPL11, SNUPN, CLTB, PTBP3, MON2, HM13, RPL35A, NCBP1, RPL10A, YBX3,
PSMB4, RAI14, HNRNPA0, MTREX, PSMG2, EIF3F, VPS28, DCD, TIAL1, MAP3K11, ATP5PO, ARPC4, PTPN23, BZW1, C1QBP, DICER1, TUBGCP3, CKAP5, FHOD1, VPS33A, IGF2R, SEC23B, SMC4, HHIP, SMAP2,
NAPA, RPL32, DDX21, GTF3C2, IKZF1, UBE2L3, DIDO1, SUPT16H, KRT7, RBBP4, STAG2, PKN2, HNRNPU, ESD, EIF4G2, RUNX1, DLST, SPTBN1, RAB2A, PUF60, LGALS3BP, UBN1, SCRIB, CLIC1, SF3B4,
TK1, DIAPH1, HSPA4, EIF2B4, SRRM1, RPS24, YBX2, NDUFA2, MRTO4, ANP32A, VARS1, PTPN1, HNRNPDL, DIAPH3, HNRNPA1, SEH1L, STAB1, MED24, PDLIM5, PRKAB2, HIP1R, INTS6, APOE, EPB41L3, LIMS1,
ATRX, BOLA2, ATP5F1A, NUP205, TGM2, CTNND1, EEF2, DHX9, ATP5ME, GAPDH, RANBP2, NUP93, NSF, BRD8, RPS6KA4, KRT17, TMED10, ACIN1, CDC5L, PRKCB, RAB6A, SLC25A5, HSPG2, PPP2CA, NPM1,
PAFAH1B2, PPP2R1A, SAR1A, HNRNPK, DYNC1H1, TAF15, YLPM1, AFG2B, SNRPF, COASY, RIOK1, RXRB, RBM28, VAT1, HSD17B12, SEC61A1, CHD7, CTTN, ELAVL1, PRCC, PPA1, MED16, LARP4B, MCM2, ATG2B,
PSMD11, CKAP4, LDHA, ATP5F1C, PFKP, RAB5B, NACC1, TCP1, CSE1L, TYMS, VPS36, SRP14, STON2, EDC4, PIGK, SCCPDH, ANAPC1, GTPBP1, SPEN, UTP18, RPS14, POLR1C, FAR1, MTHFD1, TCERG1,
RPS3, NAP1L1, UBE2S, LRRK2, DDX20, GNL3, CPSF4, CAMK2G, ARFGEF1, GRWD1, RPS28, RPS18, AKR1C1, RNF17, STK24, PIM1, AP2S1, TWF1, LAS1L, RPL21, LGALS1, DDX39B, RPL6, PARP4, CHMP2A,
FUBP1, PRDX3, MIF, RAB10, BROX, G6PD, CDK9, APRT, TBC1D15, HP1BP3, DLAT, PLRG1, KRT77, SART1, PRP4K, CCNT1, ANAPC7, CSNK1A1, EIF3C, HDAC6, XPO6, CNOT3, PRKAG1, ST13, PSMB3,
RPA2, EIF2S3, RAB35, GLUD1, RBM45, INTS3, SEM1, RCN1, KRT9, SQSTM1, H1-10, PHGDH, CHD8, MRE11, TRIP13, LYZ, MAP2K7, MORF4L2, SRSF2, DDOST, KANSL1, SART3, USP39, ARG1, PSMC6,
YARS1, GEMIN2, FANCD2, PTK2B, CD2AP, IARS1, CALR, EPPK1, VCAM1, RPL23A, ALYREF, RUVBL2, RRBP1, ATP2B4, AURKA, AKAP8, UPF2, CCNC, MARK3, RPL8, PTP4A3, YEATS4, DRG1, STMN1, LPCAT1,
EXOC5, HBG1, SYNE2, GATAD2B, BCAS2, ERAL1, PSMB6, GNB1L, PTBP1, H2AZ2, PRPF4, COPG2, CHD1L, SHC1, ULK3, STT3B, ALB, U2AF2, CDC20, CLIC2, PSMC4, ORC2, MED15, SUMO2, PSMG1,
DSG1, MAGED2, UTP6, RBBP5, PSMC1, POGZ, TRRAP, PAK1, APBB1IP, RAB7A, DCTN1, SYNCRIP, KHSRP, ARCN1, SLIRP, CUL1, EPRS1, MAP2K4, MYC, TRAFD1, MRPS6, PSMA4, PCM1, RPS21, YWHAE,
PFKL, PAFAH1B3, PTPN11, TGM3, DAZAP1, EIF3L, SRSF5, RAB14, CLTA, FER, ABCE1, GANAB, WDR36, ATAD3A, RPL3, GMPS, COPS6, PARVA, DDB1, DSP, BYSL, KRT5, NBN, MCM4, CDC23,
RBM10, LARS1, ARPC3, PDCD11, HSPH1, PRPF3, ACAT1, PRKCA, FANCI, NOLC1, HNRNPM, LAMB2, UBL4A, SLC25A42, IK, ZYX, SDHA, HBA2, PELP1, HNRNPA2B1, GSPT1, TBCD, RPLP1, YES1, CALCOCO2,
LRBA, H4C6, STK3, ACTB, SEC23A, GATAD2A, CPSF2, HSP90AB1, MCM5, RPS11, JUP, RAB11B, RBM12, TOR1AIP1, RPL38, ATP2A2, DHX15, SRPRB, EIF3B, NRG1, BUB1B, MACROD1, APMAP, RTCB, ATP1B3,
ADAMTSL4, PDPK1, LCP1, SCO2, CPSF6, NSUN5, RPL4, KRT31, MCCC2, HSPE1, YME1L1, SEPTIN7, INTS12, SUCLA2, RAC1, CLASP1, MPP1, TAF9, NQO2, MCM6, PRKDC, SPTLC1, ROCK2, LMNA, U2SURP,
DSC1, UBR5, VCP, PML, DOCK8, TRUB1, PGAM5, NSUN2, RPL35, EBNA1BP2, EEFSEC, AFG3L2, TTC27, PSMA3, PRDX6, TTC9C, CANX, HSPA6, DDX39A, MCM3, WAPL, PUM1, ACTBL2, KIDINS220, SRRM2,
PNP, FUBP3, HNRNPC, BCLAF1, SMARCA2, SRSF3, RDH11, BABAM1, HLTF, AP1B1, PDCD10, VPS33B, MAIP1, SNRPD3, SON, XRCC6, UBC, GEMIN6, AKR7A2, SCAP, NELFB, THOC2, YWHAG, DHX30, KIF11,
IPO4, RPN2, COPB2, MED9, SEC24C, VPS26A, SPR, NOMO1, DAB2, SIK2, TBL1XR1, RNF2, GOLGA7, RPL15, SMC1A, ACTL6A, PLEC, TMED9, XRCC5, TNFAIP2, RPL18A, SREK1, PFDN2, SRSF9, KRT6B,
DNAJA2, ATR, HADHA, CSTF3, GTF3C4, KRT15, DNAJA1, VASP, HIP1, MED23, ACO2, RPL12, ESYT1, GEMIN4, SDHB, HNRNPH1, TFIP11, BID, SNU13, XAB2, BZW2, RPL37A, EPS15, CAPZA1, DDX3X,
CNOT12, PSMC2, HK2, RAP1B, ANXA7, HDLBP, NACA, SLC3A2, CRKL, TAF5L, HJURP, HNRNPL, NQO1, TKT, RBM12B-AS1, TAOK1, HSP90B1, RBBP7, CTSH, MYL6, GAR1, EIF5B, PRPS2, UBA52, FASN,
THRAP3, INPPL1, EIF3K, MACF1, AARS1, TPX2, RPL7A, RAVER1, AFDN, RRP12, HIC2, RCOR1, RPL13, VAPA, DARS1, PRPF40A, AGO2, PYCR2, MRPL43, SGPL1, RPSA, DDX47, NUP107, RPS5, RAP2B,
PPP1CB, CLPB, OLA1, MRPS23, RPL18, YTHDC2, RPS6KA3, PSMD12, FAU, RPS16, USP24, NARS1, BUB1, MED8, ATP5F1B, EIF2S1, PCNA, MYCBP2, CHERP, CAVIN1, UBL5, PGK1, TXN, BMP2K, HSPA5,
SRP19, MYBBP1A, SDCBP, HBS1L, ANAPC2, FTSJ1, RPL22, ETV6, CERS1, PRDX2, RANGAP1, RPL13A, GCN1, DECR1, FIP1L1, RPL14, GEMIN5, ARHGEF1, KHDRBS1, HNRNPF, ABCF1, SUPT5H, GALE, FEN1, RBM4,
SEC61B, MBD3, CNOT1, PARP1, CHLSN, TOP1, CAPRIN1, EEF1G, NCAPG, AQR, SMARCE1, SNW1, RPS29, CELF2, UTP4, RFC5, HNRNPH2, HRNR, GOLGB1, CIRBP, PSME3, ARFGEF2, HAUS7, HDAC2, MTDH,
TBK1, DNMT1, STK4, PDHA1, LSM12, CARD10, PDIA4, RPS23, RPS10, MED26, DNAJB11, SRI, COPE, TFRC, AK2, PSMA1, PSMB2, NUAK1, ARL8B, ANXA2, PCMT1, MVP, QARS, USP15, SIN3A,
PPIL1, RALY, DNTTIP2, POLD1, GULP1, ANXA1, PFN1, LMNB1, LRRC47, SMARCA5, SMN2, HECTD1, TUBB6, EPB41, ZMYM2, HSPB1, BRD4, RPL29, PPP6R3, FSCN1, TIMM50, WRNIP1, CPNE1, SNRPA, ALDH3A2,
KNL1, S100A8, PRMT5, PSMD3, KRT13, HSPA9, SNX2, DNAJC7, PUM2, KLHDC2, RAB8A, RPL31, ATP1A1, NUP98, MSH6, CCT5, H1-4, MYO15B, ZNF638, MRPL13, MAPRE1, ACOT13, CCNB1, STRAP, ASNS,
UTP14A, MTA3, SMC2, CLPX, FLG2, ITGA5, PSMD2, KANK2, BAG6, H3-4, CDC16, UBAP2L, ECT2, MARK4, RPS3A, TAF12, IPO9, BAZ1B, PPP2R1B, HDAC1, YWHAQ, NCAPH, CBL, AR, DDX42,
CAT, GPRC5A, SNRPA1, MRPL19, GNAI3, IST1, RBM7, RPS7, PRKAG2, TTLL12, DNAJC13, RPLP0, SENP3, RCN2, TOMM70, RFC2, MARK2, ACTR2, CAPZB, TLN2, SHOC2, SNRPE, AFG2A, CIP2A, MSN,
PAICS, TRIM28, SRSF6, FLOT2, PSMB1, NUP85, GTF3C3, KRT78, COPS3, SRSF7, ANP32B, EMG1, THAP1, TM9SF4, YTHDF2, NUP153, PPP1CA, RBM34, RSU1, CHEK1, RPS25, WIZ, AHNAK, ZBTB7C, PDIA6,
IDI1, LASP1, SCAF8, ANXA11, UMPS, CPT1A, EIF4A1, RPL7, EPHX1, SSBP1, DDX17, HSPA8, ANKRD17, ALDH18A1, GYS1, DTYMK, SOX2, KPNA2, DYNLL1, HBE1, PSMC3, TMOD3, LSM3, PARVB, XRN2,
MELK, FLII, KRT2, WDR33, FAF1, IGHG1, NR2C2, FBL, RCC2, EXOSC10, PDCD5, DPF2, TUBA1C, STAU1, YBEY, PPAN, SMARCC2, CPSF7, METTL13, USO1, APOBEC3C, VAC14, CLTC, RPS6KA6, DNAJB1,
NDUFV2, RACK1, TOX4, MYH10, LMO7, MED27, PDCD6, TNPO1, SPTAN1, SEC16A, VPS35, MAP4, CCT4, NDUFS1, SEPTIN9, PURA, MED13, RPS6, CPSF3, PPT1, PCBP1, LARP1, PGRMC1, COPA, DDX27,
KRT16, TANC2, IMPDH2, STAG1, PHB1, AIMP2, EIF4E, PSMA6, PABPC4, GPS2, RAD23B, GTPBP4, COPS5, NUDT21, DIMT1, MAPK14, GSTO1, EXOC3, DDX1, ILF3, CAPN1, NONO, ACP1, RTN4, EHMT1,
GALK1, ETF1, CAMKK2, API5, MDH2, GSK3A, KTN1, UPF1, GSTK1, AIMP1, PCBP2, BLVRB, GSTP1, RFX5, RPL30, DYNC1LI1, SRM, INTS1, BRD7, SMARCD1, NIPSNAP1, TUBB, SRP9, RFC4, CDC27,
EIF4A3, STAT5B, MTA2, MOGS, RPL23, TSG101, HMGB2, H1-5, SAR1B, CDKN2AIP, MRPS28, HSPD1, CNOT10, SNAPC4, TPR, EIF3E, ACTR3, MLKL, NAT10, EPN1
